Organism: Homo sapiens
Source: Harmonizome dataset HumanCyc Pathways
Set type: pathway
Association: protein-pathway associations from curated pathways
Measurement: association by literature curation

Genes (21):
- GK5 (glycerol kinase 5)
- ABHD5 (abhydrolase domain containing 5, lysophosphatidic acid acyltransferase)
- AGPAT5 (1-acylglycerol-3-phosphate O-acyltransferase 5)
- CDS1 (CDP-diacylglycerol synthase 1)
- AGPAT2 (1-acylglycerol-3-phosphate O-acyltransferase 2)
- GPAM (glycerol-3-phosphate acyltransferase, mitochondrial)
- GPAT2 (glycerol-3-phosphate acyltransferase 2, mitochondrial)
- GK (glycerol kinase)
- AGPAT4 (1-acylglycerol-3-phosphate O-acyltransferase 4)
- CDS2 (CDP-diacylglycerol synthase 2)
- GPAT4 (glycerol-3-phosphate acyltransferase 4)
- LPCAT4 (lysophosphatidylcholine acyltransferase 4)
- LCLAT1 (lysocardiolipin acyltransferase 1)
- AGPAT3 (1-acylglycerol-3-phosphate O-acyltransferase 3)
- MBOAT1 (membrane bound glycerophospholipid O-acyltransferase 1)
- AGPAT1 (1-acylglycerol-3-phosphate O-acyltransferase 1)
- MBOAT7 (membrane bound acylglycerophosphatidylinositol O-acyltransferase MBOAT7)
- GPAT3 (glycerol-3-phosphate acyltransferase 3)
- GK2 (glycerol kinase 2)
- MBOAT2 (membrane bound glycerophospholipid O-acyltransferase 2)
- LPCAT3 (lysophosphatidylcholine acyltransferase 3)

Gene list: CDP-diacylglycerol biosynthesis
The chemical reactions and pathways resulting in the formation of CDP-diacylglycerol, CDP-1,2-diacylglycerol, a substance composed of diacylglycerol in glycosidic linkage with cytidine diphosphate. (Gene Ontology, GO_0016024)
Link: http://humancyc.org/HUMAN/NEW-IMAGE?type=PATHWAY&object=PWY-5667
